microRNA set: BZRAP1
Species: Homo sapiens
Database: miEAA, NPInter mature

microRNAs (11):
- hsa-miR-3138
- hsa-miR-411-3p
- hsa-miR-1302
- hsa-miR-664a-3p
- hsa-miR-4298
- hsa-miR-767-3p
- hsa-miR-744-3p
- hsa-miR-325
- hsa-miR-149-3p
- hsa-miR-24-2-5p
- hsa-miR-3202
